Organism: Mus musculus
Source: PanglaoDB
Organ: Reproductive

Other markers (8):
Areg, Trdc, Klrc1, Ctsw, Prl, Cst7, Igfbp1, Xcl1

Cell type: Decidual cells
